GO term: negative regulation of miRNA transcription
Species: Caenorhabditis elegans
Database: Gene Ontology annotations
Description: Any process that stops, prevents or reduces the frequency, rate or extent of microRNA (miRNA) gene transcription.
Identifier: GO:1902894
Synonyms: down regulation of pri-miRNA transcription from RNA polymerase II promoter; down-regulation of pri-miRNA transcription from RNA polymerase II promoter; downregulation of pri-miRNA transcription from RNA polymerase II promoter; negative regulation of microRNA gene transcription; negative regulation of miRNA gene transcription; negative regulation of pri-miRNA transcription by RNA polymerase II
Parent terms: is a negative regulation of DNA-templated transcription; is a regulation of miRNA transcription; is a negative regulation of miRNA metabolic process
Regulates: negatively regulates miRNA transcription
Aspect: biological process
Evidence codes: IMP mutant phenotype

Genes annotated directly (1):
- lin-42 (PAS domain-containing protein;Period protein homolog lin-42): involved in, IMP PMID:24699545
